NR2C1 (nuclear receptor subfamily 2 group C member 1) (part 2 of 2)
Homo sapiens, GTRD 20.06

Method: at least one ChIP-seq meta-cluster of the factor in the promoter, -1000 to +100 bp from the transcription start site

Bound genes, continued:
KNSTRN, KPTN, KRABD1, KRABD1-AS1, KRABD4, KRIT1, KRR1, KRT10, KRT10-AS1, KSR1, KTI12, KYAT1, L3HYPDH, LAMP1, LAMTOR3, LAMTOR5-AS1, LANCL1, LAPTM4A, LARP4, LARP4B, LARS1, LARS2, LAS1L, LBHD1, LBX2-AS1,
LCDR, LCLAT1, LCMT1, LCMT1-AS1, LCORL, LDAH, LEF1-AS1, LEMD2, LETM1, LETMD1, LHFPL5, LHPP, LILRB3, LIN37, LIN54, LIN7B, LINC00240, LINC00339, LINC00574, LINC00652, LINC00656, LINC00661, LINC00662, LINC00665, LINC00668,
LINC00689, LINC00690, LINC00853, LINC00863, LINC00933, LINC01056, LINC01098, LINC01128, LINC01134, LINC01258, LINC01270, LINC01285, LINC01287, LINC01300, LINC01347, LINC01409, LINC01426, LINC01433, LINC01547, LINC01623, LINC01635, LINC01732, LINC01962, LINC02243, LINC02281,
LINC02453, LINC02577, LINC02583, LINC02739, LINC02982, LINC02984, LINC02985, LINC02987, LINC03009, LINC03016, LINC03135, LINS1, LIPT1, LIX1L-AS1, LLGL1, LMAN1, LMAN2, LMBRD1, LMNA, LMNB2, LMNTD2, LMTK1, LMTK3, LNC-RHL1, LNCATV,
LNCOC1, LNP1, LNX2, LOC100505942, LOC100507250, LOC100996437, LOC101927588, LOC101927896, LOC101928053, LOC101928087, LOC101929408, LOC101929566, LOC101929609, LOC102724023, LOC105369908, LOC105372295, LOC105372480, LOC105376944, LOC105379327, LOC107984643, LOC107984948, LOC107987282, LOC124900193, LOC124900275, LOC124900339,
LOC124900460, LOC124900476, LOC124901405, LOC124902280, LOC124903031, LOC124903667, LOC124904478, LOC124904642, LOC124904890, LOC124906348, LOC730098, LPIN3, LPXN, LRBA, LRG1, LRGUK, LRIF1, LRP6, LRPPRC, LRRC1, LRRC37A5P, LRRC41, LRRC47, LRRC51, LRRC58,
LRRC59, LRRC61, LRRC8A, LRRCC1, LRRFIP2, LRSAM1, LRWD1, LSM10, LSM14B, LSM7, LTBP3, LTBP4, LTN1, LUC7L2, LYSMD1, LZIC, LZTR1, M6PR, MACC1, MACROH2A1, MAD2L1BP, MADCAM1, MAEA, MAF1, MAGEA12,
MAIP1, MALSU1, MAMSTR, MAN2A2, MANBAL, MANEA-DT, MANF, MANSC1, MAP1LC3B, MAP2K5, MAP2K5-DT, MAP3K11, MAP3K12, MAP3K3, MAP3K6, MAP3K7, MAP4K3, MAPK13, MAPK3, MAPK8IP3, MAPKAP1, MARCHF5, MARF1, MARK4, MARS1,
MASTL, MAX, MBD1, MBD2, MBD3, MBD3L1, MBD5, MBD6, MBNL1, MBNL2, MBTD1, MBTPS1, MBTPS2, MCAT, MCEE, MCM3, MCM5, MCMBP, MCOLN1, MCRIP1, MCRIP2, MCRS1, MDH1, MDH1B, MDH2,
MDM2, MED11, MED15, MED19, MED23, MED25, MED26, MED27, MED8, MED9, MEF2C, MEIS1, MELTF, MEN1, Metazoa_SRP, METTL13, METTL17, METTL18, METTL23, METTL25, METTL26, METTL2A, METTL2B, METTL3, METTL6,
METTL8, METTL9, MEX3A, MFAP3, MFF, MFF-DT, MFN1, MFN2, MFNG, MFSD1, MFSD11, MFSD8, MGAT1, MGAT4A, MGAT4B, MGME1, MGRN1, MGST2, MIB2, MICOS10, MICOS10-DT, MICOS13, MIEF1, MIF, MIF4GD,
MIF4GD-DT, MIGA1, MILR1, MIMS1, MIMS2, MINCR, MINDY1, MINDY3, MINPP1, MIOX, MIR1205, MIR1250, MIR194-2HG, MIR22HG, MIR3124, MIR3189, MIR3193, MIR378D2HG, MIR3928, MIR4271, MIR4437, MIR4472-2, MIR4519, MIR4638, MIR4664,
MIR4727, MIR4729, MIR4734, MIR4754, MIR4766, MIR499B, MIR5091, MIR5188, MIR548AL, MIR548AW, MIR638, MIR6786, MIR6790, MIR6813, MIR6853, MIR6892, MIR7-3, MIR7-3HG, MIR7155, MIR759, MIR762HG, MIRLET7IHG, MIS12, MITD1, MIX23,
MKKS, MLEC, MLH1, MLLT1, MLST8, MMAB, MMACHC, MMP11, MMP15, MMUT, MOCS1, MOCS3, MOGS, MORF4L1, MORF4L2, MORN1, MORN2, MORN4, MOSMO, MPC2, MPHOSPH10, MPHOSPH8, MPI, MPLKIP, MPZ,
MPZL3, MRC2, MRM3, MRNIP, MRNIP-DT, MRPL1, MRPL11, MRPL12, MRPL16, MRPL18, MRPL19, MRPL20, MRPL20-AS1, MRPL21, MRPL27, MRPL28, MRPL3, MRPL30, MRPL33, MRPL36, MRPL39, MRPL40, MRPL43, MRPL44, MRPL46,
MRPL48, MRPL49, MRPL52, MRPL53, MRPL58, MRPS10, MRPS11, MRPS15, MRPS16, MRPS17, MRPS18A, MRPS21, MRPS22, MRPS23, MRPS25, MRPS26, MRPS27, MRPS28, MRPS30, MRPS30-DT, MRPS31, MRPS31P5, MRPS33, MS4A6A, MSANTD4,
MSH3, MSL1, MSL2, MTA1, MTA2, MTA3, MTCH1, MTERF1, MTERF4, MTFR1L, MTG1, MTG2, MTHFD2, MTIF2, MTLN, MTM1, MTMR10, MTMR9, MTOR, MTPAP, MTPN, MTR, MTRF1, MTTP, MTX1,
MTX3, MUL1, MUTYH, MVB12A, MVD, MVK, MXD4, MYADM, MYBBP1A, MYBL1, MYEOV, MYG1, MYL11, MYL12-AS1, MYL12B, MYL5, MYL6B, MYL6B-AS1, MYO15A, MYO5B, MYO5C, MYORG, MYSM1, MZT1, N4BP1,
N4BP2L1, N4BP2L2, N4BP3, NAA11, NAA15, NAA20, NAA30, NAA40, NAA50, NAA60, NACA, NAGLU, NAGPA, NAIF1, NAPEPLD, NARS1, NAT1, NBR2, NCAPD3, NCBP1, NCBP2, NCBP2AS2, NCBP3, NCDN, NCK2,
NCLN, NCOA4, NCOA5, NCOR2, NCSTN, NDC1, NDE1, NDRG3, NDST1, NDST2, NDUFA10, NDUFA13, NDUFA3, NDUFAB1, NDUFAF1, NDUFAF6, NDUFAF8, NDUFB1, NDUFB3, NDUFB5, NDUFB7, NDUFB9, NDUFC1, NDUFS1, NDUFS2,
NDUFS3, NDUFS4, NDUFS6, NDUFS7, NDUFV1, NDUFV1-DT, NEAT1, NECAP1, NEDD4L, NEDD8, NEDD8-MDP1, NEK2, NEK9, NELFA, NELFB, NELFE, NEMP2, NEMP2-DT, NEO1, NEPRO-AS1, NEU1, NEURL2, NEUROG2-AS1, NFE2, NFE2L2,
NFIA, NFIA-AS1, NFKBIB, NFKBIL1, NFS1, NFXL1, NFYC, NHP2, NIFK-AS1, NIP7, NIPSNAP2, NIPSNAP3A, NIPSNAP3B, NKAIN4, NKAP, NKAPD1, NKAPP1, NKIRAS1, NKPD1, NLRC5, NLRP14, NME1, NME1-NME2, NME2, NME7,
NMNAT1, NMT1, NMU, NNT, NOA1, NOC4L, NOL7, NOL9, NOLC1, NOM1, NOP10, NOP14, NOP16, NOP53, NOS3, NOSIP, NOSTRIN, NOTCH3, NOXA1, NOXO1, NPAP1, NPC1L1, NPHP1, NPIPB2, NPRL2,
NPW, NR1H2, NR1H3, NR2C1, NR2C2, NR2F1, NR2F2, NR3C1, NR6A1, NRBF2, NRDC, NRDE2, NRF1, NRG4, NRN1, NSA2, NSFL1C, NSL1, NSUN5, NSUN5P1, NSUN5P2, NSUN6, NT5DC1, NTAN1, NTHL1,
NTPCR, NUB1, NUCB1, NUCB1-AS1, NUCKS1, NUDCD1, NUDCD2, NUDCD3, NUDT13, NUDT16L1, NUDT21, NUDT5, NUDT6, NUFIP1, NUMA1, NUP107, NUP153, NUP155, NUP210, NUP214, NUP37, NUP42, NUP50, NUP62CL, NUP88,
NUTF2, NUTM1, NUTM2A-AS1, NUTM2B-AS1, NXPE3, NYAP1, OASL2P, OCIAD1, ODAD3, ODR4, OGFOD1, OGFOD2, OGFOD3, OGFR, OGFR-AS1, OPA1, OPLAH, OPRL1, OR4G3P, ORC3, ORC4, ORMDL1, ORMDL3, OSBPL10, OSBPL11,
OSBPL5, OSCAR, OSER1, OSER1-DT, OTOA, OTUB1, OTUD5, OTUD6B, OTUD6B-AS1, OTUD7B, OTULIN, OTULIN-DT, OVCA2, OXA1L, OXA1L-DT, OXLD1, OXNAD1, OXSR1, P2RX4, P2RX6, P4HB, PA2G4, PABPC4, PABPN1, PACRGL,
PACS2, PACSIN2, PAFAH2, PAIP1, PALM, PAM16, PAN2, PANK3, PANK4, PAPPA, PAPSS1, PARGP1, PARK7, PARL, PARP1, PARP10, PARP12, PARP3, PARPBP, PATL1, PATL1-DT, PATZ1, PAX6, PAXBP1, PCBP1,
PCBP1-AS1, PCBP2, PCBP4, PCCA, PCED1A, PCED1CP, PCGF3, PCID2, PCIF1, PCK1, PCLAF, PCM1, PCNA, PCNP, PCNX3, PCNX4, PCNX4-DT, PCSK6, PCSK6-AS1, PDAP1, PDCD10, PDCD2, PDCD7, PDCL3, PDE6B,
PDE6D, PDE8A, PDF, PDGFRB, PDIA5, PDIA6, PDK3, PDP1, PDPK1, PDPR, PDPR2P, PDSS1, PDSS2, PDZD11, PEAK1, PEF1, PEMT, PER1, PET100, PEX1, PEX12, PEX13, PEX14, PEX16, PEX2,
PEX26, PEX39, PFDN5, PFDN6, PFKM, PFN1, PGAM1, PGAP3, PGAP4, PGBD4, PGGT1B, PGLS-DT, PGM2L1, PHACTR2, PHACTR4, PHAX, PHB1, PHB2, PHC1, PHF12, PHF13, PHF14, PHF20L1, PHF3, PHF5A,
PHF6, PHKA2, PHLDB3, PHLPP1, PHRF1, PI4K2A, PI4KA, PIBF1, PICALM, PICK1, PIDD1, PIGA, PIGBOS1, PIGC, PIGG, PIGL, PIGO, PIGO-AS1, PIGU, PIH1D2, PIK3CA, PIK3CA-DT, PIK3CB, PIK3R1, PIN4,
PIPOX, PITHD1, PITRM1, PJA2, PKD1, PKMYT1, PKP4, PLA2G12B, PLA2G15, PLAA, PLAGL2, PLAT, PLAUR, PLCD1, PLCD3, PLCG1, PLD3, PLEC, PLEKHA1, PLEKHA3, PLEKHA6, PLEKHA8, PLEKHB2, PLEKHJ1, PLGRKT,
PLXDC1, PMPCB, PMS1, PMS2, PMS2CL, PMS2P4, PNISR, PNKD, PNMT, PNPLA2, PNPLA4, PNPLA6, POFUT1, POFUT2, POGLUT1, POLD1, POLD3, POLDIP2, POLDIP3, POLE3, POLL, POLR1B, POLR1G, POLR2B, POLR2C,
POLR2D, POLR2F, POLR2G, POLR2H, POLR2L, POLR3B, POM121, POM121C, POMGNT1, POMGNT2, POMP, POP5, POR, PPAT, PPFIA4, PPIB, PPIG, PPIH, PPIL2, PPIL4, PPIL6, PPIP5K2, PPM1B, PPM1H, PPME1,
PPP1R11, PPP1R12B, PPP1R12C, PPP1R13B, PPP1R13L, PPP1R14B, PPP1R15B, PPP1R21, PPP1R3F, PPP1R9B, PPP2R2D, PPP2R3C, PPP2R5B, PPP3CB-AS1, PPP4R3A, PPP6C, PPRC1, PPTC7, PRANCR, PRCC, PRDM10, PRDM10-DT, PRDM4, PREB, PRELID1,
PREPL, PRIM1, PRIM2, PRIMPOL, PRKAB1, PRKAB2, PRKACA, PRKCH, PRKCSH, PRKCZ, PRKD1, PRKRIP1, PRMT1, PRORP, PROSER3, PRP4K, PRPF3, PRPF31, PRPF38B, PRPF4, PRPF40A, PRPF40B, PRPF6, PRPSAP1, PRR14,
PRR14L, PRR3, PRR5, PRR5-ARHGAP8, PRRC1, PRRC2C, PRRG2, PRUNE1, PSCA, PSEN1, PSMA1, PSMA5, PSMA6, PSMB1, PSMB10, PSMB3, PSMB4, PSMB5, PSMB7, PSMC2, PSMC3, PSMC3IP, PSMC5, PSMD10, PSMD11,
PSMD13, PSMD14, PSMD14-DT, PSMD2, PSMD4, PSMD7, PSMD8, PSMD9, PSME2, PSME3, PSMF1, PSMG3, PSMG3-AS1, PSTK, PTAR1, PTBP1, PTCD1, PTCD2, PTDSS2, PTEN, PTMA, PTMS, PTP4A2, PTPA, PTPMT1,
PTPN12, PTPN6, PTPN7, PTRH2, PURA, PUS1, PUS10, PXK, PXMP4, PYCARD-AS1, PYGM, PYM1, PYROXD1, QARS1, QNG1, QSOX2, QTRT2, R3HCC1L, RAB11A, RAB11FIP2, RAB1A, RAB22A, RAB24, RAB2A, RAB2B,
RAB30, RAB30-DT, RAB40B, RAB40C, RAB5C, RAB6A, RAB7A, RABAC1, RABGEF1, RACGAP1, RACK1, RAD17, RAD23A, RAD51, RAD51-AS1, RAD51C, RAD54L, RALA, RALBP1, RALGAPA2, RALGAPB, RAMAC, RANBP1, RANGAP1, RANGRF,
RAP2C, RAP2C-AS1, RARS1, RARS2, RASAL3, RASSF7, RBAK, RBAK-RBAKDN, RBBP4, RBBP5, RBKS, RBL1, RBM15, RBM17, RBM19, RBM25, RBM26, RBM26-AS1, RBM27, RBM27-POU4F3, RBM28, RBM33, RBM33-DT, RBM41, RBM48,
RBM6, RBM8A, RBMX, RBMX2, RBSN, RCAN1, RCC1L, RCE1, RCHY1, RCL1, RCN2, RCN3, RDH14, RECQL, RELA, RELT, RER1, REXO4, REXO5, RFC4, RFC5, RFESD, RFNG, RFX1, RFXANK,
RGL2, RGL3, RGP1, RGS19, RGS3, RGS6, RHBDD3, RHOBTB2, RHOBTB3, RHOT2, RIC8B, RILP, RIMOC1, RIN3, RIPOR1, RIT1, RLF, RMC1, RMDN3, RMND1, RMP64, RN7SKP114, RN7SKP141, RN7SL371P, RNA5SP21,
RNA5SP481, RNA5SP527, RNASEH1, RNASEH1-DT, RNF113A, RNF121, RNF125, RNF126, RNF135, RNF150, RNF166, RNF185, RNF20, RNF208, RNF220, RNF26, RNF31, RNF6, RNFT1, RNFT1-DT, RNGTT, RNH1, RNMT, RNPS1, RNU1-19P,
RNU11, RNU12, RNU5B-1, RNU6-1276P, RNU6-169P, RNU6-2, RNU6-55P, RNU6-678P, RNU6-823P, RNU6-927P, RNU6-92P, RNU6-951P, RNU6ATAC, RNU7-27P, RNVU1-26, RNY3P11, ROBO2, ROGDI, ROMO1, RP9, RPA3, RPAIN, RPF1, RPF2, RPGRIP1L,
RPIA, RPL11, RPL12, RPL13A, RPL15, RPL18, RPL18A, RPL22L1, RPL23, RPL23AP82, RPL27, RPL27A, RPL29, RPL3, RPL30, RPL31, RPL31P24, RPL32, RPL32P3, RPL34, RPL34-DT, RPL34P1, RPL34P7, RPL35, RPL36,
RPL36A, RPL36A-HNRNPH2, RPL37, RPL4, RPL41, RPL8, RPLP2, RPRD1B, RPS14, RPS18, RPS19, RPS20, RPS21, RPS21-DT, RPS25, RPS26, RPS27, RPS27AP4, RPS3, RPS3A, RPS5, RPS6KA1, RPS6KA2, RPS6KB1, RPS6KC1,
RPS7, RPS8, RPSAP31, RRM1, RRN3, RRP1, RRP12, RRP15, RRP8, RRP9, RRS1, RRS1-DT, RSAD1, RSBN1, RSRP1, RTEL1, RTEL1-TNFRSF6B, RTF1, RUBCNL, RUVBL1, RWDD4, RXRB, S100A16, S100PBP, SAC3D1,
SACK1H, SAGE1, SAMD4B, SAMD8, SAMM50, SAP18, SAP30, SAP30-DT, SAR1B, SARS1, SART1, SART3, SASS6, SAXO2, SAXO6, SBNO1, SBNO1-AS1, SBNO2, SCAF1, SCAF11, SCAMP1, SCAMP1-AS1, SCAMP4, SCAND3, SCAP,
SCARNA16, SCAT2, SCFD1, SCGB1A1, SCIN, SCLY, SCML2, SCO1, SCP2, SCRIB, SCRN2, SCRN3, SCUBE1, SCYL3, SDC3, SDCBP2-AS1, SDF4, SDHAF1, SDHAF3, SDHAP4, SDHB, SDHD, SDR39U1, SEC11A, SEC11C,
SEC14L1, SEC22B, SEC23IP, SEC24A, SEC24C, SEC31A, SEC61A1, SEC61B, SEH1L, SEL1L, SELENOH, SELENOI, SELENOOLP, SEMA3G, SEMA4D, SEMA4G, SENP1, SENP5, SENP7, SEPTIN2, SEPTIN9, SERBP1, SERP1, SERPINB1, SERPINB5,
SERPINC1, SERPINI1, SERTAD3, SERTAD3-AS1, SESN2, SETD1A, SETD2, SETD4, SETDB1, SETDB2, SETMAR, SETX, SF3A2, SF3A3, SF3B2, SF3B4, SF3B5, SF3B6, SFXN1, SFXN4, SGPL1, SGTA, SH2B1, SH2D6, SH2D7,
SH3BP5L, SH3GL1, SHARPIN, SHBG, SHC1, SHFL, SHLD1, SHLD3, SHPK, SHPRH, SIGIRR, SIGLEC17P, SIK3, SIPA1, SIPA1L3, SIRT2, SIRT3, SIRT7, SKA1, SKIC2, SKIC8, SKIDA1, SKIL, SLAIN2, SLC11A2,
SLC12A5, SLC12A5-AS1, SLC19A1, SLC20A1, SLC20A2, SLC22A31, SLC23A1, SLC24A1, SLC25A1, SLC25A14, SLC25A15, SLC25A17, SLC25A19, SLC25A20, SLC25A26, SLC25A28, SLC25A29, SLC25A32, SLC25A33, SLC25A38, SLC25A4, SLC25A42, SLC25A44, SLC25A46, SLC25A5,
SLC25A5-AS1, SLC25A51, SLC25A53, SLC25A6, SLC27A3, SLC27A5, SLC28A2-AS1, SLC2A11, SLC2A13, SLC30A7, SLC30A9, SLC33A1, SLC33A2, SLC35A1, SLC35A2, SLC35A3, SLC35A4, SLC35B1, SLC35B4, SLC35E1, SLC35E3, SLC35F6, SLC37A3, SLC39A13, SLC39A3,
SLC39A7, SLC39A9, SLC41A2, SLC44A1, SLC45A4, SLC49A3, SLC4A1AP, SLC4A2, SLC50A1, SLC5A6, SLC68A1, SLC6A6, SLC75A1, SLC7A7, SLC9D1, SLCO3A1, SLF1, SLIRP, SLMAP, SLX4IP, SLX9, SMARCD1, SMARCD2, SMCR8, SMG1P3,
SMG5, SMG7, SMG7-AS1, SMG8, SMIM12, SMIM14, SMIM14-DT, SMIM15, SMIM19, SMIM2-AS1, SMIM20, SMIM26, SMIM30, SMIM35, SMIM7, SMPD1, SMPD2, SMTN, SMUG1, SMYD3, SMYD5, SNAI3-AS1, SNAP29, SNAP47, SNAP91,
SNAPC3, SNAPIN, SND1, SNF8, SNHG10, SNHG17, SNHG20, SNHG32, SNHG4, SNHG7, SNIP1, SNORA21, SNORA74B, SNORD13, SNORD15A, SNORD43, SNORD48, SNORD54, SNORD55, SNORD95, SNRNP200, SNRNP27, SNRNP35, SNRPA, SNRPB2,
SNRPE, SNRPF, SNRPF-DT, SNU13, SNX1, SNX11, SNX12, SNX16, SNX17, SNX18, SNX19, SNX27, SNX29, SNX29P2, SNX3, SNX32, SNX5, SOCS2-AS1, SOCS5, SOCS7, SOD2, SORT1, SOX6, SP110, SP140L,
SP2, SPACA5, SPACA6, SPACA6-AS1, SPAG17, SPAG8, SPATA2, SPATA33, SPC25, SPCS1, SPHK2, SPIRE2, SPNS1, SPPL2B, SPTLC1, SQSTM1, SRBD1, SRC, SRCAP, SRCAP-AS1, SREK1, SRFBP1, SRGAP3, SRM, SRP14,
SRP14-DT, SRP54, SRP68, SRP72, SRPRA, SRRD, SRRM2, SRRM2-AS1, SRRM3, SRRT, SRSF12, SRSF2, SRSF3, SRSF4, SRXN1, SSBP1, SSPOP, SSR4, SSRP1, ST3GAL2, ST3GAL3, ST6GALNAC6, STAG2, STAG3L1, STAG3L3,
STAG3L4, STAG3L5P, STAM2, STAR, STARD4, STIL, STIMATE, STIMATE-MUSTN1, STING1, STK10, STK11, STK11IP, STK25, STK36, STK40, STKLD1, STMN1, STMN3, STMP1, STN1, STOML1, STOML2, STRADB, STRIP1, STRN,
STT3B, STX10, STX16, STX16-NPEPL1, STX18, STX18-AS1, STX4, STYXL1, SUCLG1, SUCO, SUDS3, SUGCT, SUGT1, SUGT1-DT, SULT6B1, SUMO3, SUPT16H, SUPT20H, SUPT4H1, SUPT5H, SUPT7L, SURF1, SURF2, SURF4, SUSD6,
SWI5, SWT1, SYF2, SYMPK, SYNGR4, SYNJ2BP, SYNJ2BP-COX16, SYNRG, SYPL1, SYS1, SYS1-DBNDD2, SYTL1, SYVN1, SZRD1, SZT2, TAB3, TACC3, TACO1, TAF1, TAF11, TAF1A, TAF1A-AS1, TAF1C, TAF2, TAF6L,
TAF9, TANGO2, TANK, TAOK3, TAPBP, TARBP2, TARS1, TARS2, TARS3, TAS1R1, TASOR2, TASP1, TATDN1, TATDN2, TATDN3, TBC1D10B, TBC1D10C, TBC1D14, TBC1D15, TBC1D17, TBC1D2, TBC1D22A, TBC1D24, TBC1D2B, TBC1D31,
TBCD, TBCEL, TBCK, TBL1X, TBL3, TBP, TBPL1, TBX6, TCEA2, TCEANC2, TCF7, TCIRG1, TCOF1, TCP1, TCP11L1, TCTA, TECPR1, TEFM, TELO2, TEN1, TEN1-CDK3, TENT2, TEPSIN, TERF2, TERT,
TEX14, TEX38, TFAP2A, TFB2M, TFCP2, TFEB, TFPT, TGS1, THADA, THAP1, THAP11, THAP4, THAP6, THAP9, THAP9-AS1, THBS3, THBS4, THEM4, THEM6, THG1L, THOC2, THOC7, THSD4, THUMPD3, THYN1,
TIA1, TIAL1, TIGD4, TIGD6, TIMCC, TIMM10, TIMM10B, TIMM13, TIMM17A, TIMM21, TIMM23, TIMM29, TIMM44, TIMM50, TIMM8B, TIMMDC1, TIPRL, TJP3, TLCD2, TLK2, TLN1, TLN2, TM2D1, TM2D3, TM7SF3,
TM9SF3, TM9SF4, TMA7, TMBIM6, TMC4, TMC6, TMCO1, TMCO6, TMED10, TMED7, TMED7-TICAM2, TMED9, TMEM101, TMEM102, TMEM106B, TMEM109, TMEM109-DT, TMEM11, TMEM11-DT, TMEM115, TMEM120A, TMEM126A, TMEM127, TMEM129, TMEM131,
TMEM132A, TMEM135, TMEM138, TMEM143, TMEM147, TMEM147-AS1, TMEM14B, TMEM150A, TMEM161B, TMEM161B-DT, TMEM179B, TMEM181, TMEM186, TMEM187, TMEM198, TMEM198B, TMEM201, TMEM208, TMEM209, TMEM218, TMEM221, TMEM222, TMEM230, TMEM231, TMEM232,
TMEM234, TMEM242, TMEM245, TMEM248, TMEM253, TMEM258, TMEM275, TMEM33, TMEM38A, TMEM39A, TMEM41A, TMEM43, TMEM53, TMEM59, TMEM68, TMEM69, TMEM70, TMEM79, TMEM86A, TMEM8B, TMEM94, TMEM9B, TMOD3, TMUB1, TMUB2,
TMX2, TMX2-CTNND1, TNFAIP1, TNFRSF10B, TNFRSF10D, TNIP2, TNKS, TNNI2, TNPO2, TNRC6A, TNRC6B, TOB2, TOE1, TOGARAM1, TOM1L2, TOMM22, TOMM40, TOMM40L, TOMM6, TOMM7, TOP3A, TOP3B, TOR1A, TOR1AIP1, TOX4,
TP53, TP53INP2, TPCN1, TPD52L2, TPD52L3, TPGS1, TPM2, TPP2, TPR, TPRG1L, TPRKB, TPT1, TPTE2-AS1, TRABD, TRAK2, TRAP1, TRAPPC1, TRAPPC10, TRAPPC11, TRAPPC12, TRAPPC13, TRAPPC14, TRAPPC2L, TRAPPC3, TRAPPC4,
TRAPPC8, TRCR1, TRG-AS1, TRIB3, TRIM14, TRIM23, TRIM28, TRIM39, TRIM4, TRIM41, TRIM44, TRIM61, TRIM69, TRIP10, TRIP12, TRIP13, TRIP4, TRMT10A, TRMT13, TRMT1L, TRMT2A, TRPC4AP, TRPM4, TRPM7, TRUB1,
TRUB2, TSACC, TSC1, TSC2, TSEN15, TSGA10, TSLIG1, TSLIG2, TSLIG3B, TSNARE1, TSPAN18, TSPAN4, TSPAN7, TSR1, TSR3, TSSK6, TSTD2, TTBK2, TTC1, TTC12, TTC12-DT, TTC13, TTC14, TTC14-DT, TTC17,
TTC31, TTC33, TTC38, TTC39A, TTC41P, TTC9C, TTF1, TTI1, TTI2, TTLL1, TTLL11, TTLL12, TTLL4, TUBA3FP, TUBD1, TUBGCP2, TUFM, TULP2, TUT1, TVP23B, TWF2-DT, TWNK, TXN, TXNDC11, TXNDC15,
TXNDC9, TXNL1, TXNL4B, TYW2, TYW5, TZMP1, U2AF2, U2SURP, U2SURP-AS1, UBA52, UBA6, UBA6-DT, UBAC1, UBALD1, UBAP2, UBC, UBE2B, UBE2G1, UBE2G2, UBE2I, UBE2J1, UBE2J2, UBE2L3, UBE2M, UBE2N,
UBE2Q1, UBE2Q2P1, UBE2R2, UBE2T, UBE2V1, UBE2V1P4, UBE2V2, UBE3B, UBE3D, UBE4A, UBFD1, UBIAD1, UBL5, UBP1, UBR2, UBR4, UBR7, UBXN1, UBXN6, UCA1, UCHL3, UCK1, UCKL1, UCN2, UCP2,
UCP3, UFC1, UFD1, UGGT1, UHRF2, UMAD1, UNC50, UNK, UPF3A, UPK2, UPRT, UQCC1, UQCC3, UQCC4, UQCC6, UQCR10, UQCRC1, UQCRH, UQCRQ, UROS, USE1, USF1, USO1, USP16, USP19,
USP22, USP30, USP31, USP32, USP35, USP36, USP37, USP38, USP38-DT, USP39, USP42, USP48, USPL1, UTP15, UTP18, UTP23, UTP3, UTP4, UVRAG, UVSSA, VAMP7, VAPA, VARS1, VARS2, VCF2,
VCPIP1, VDAC2, VEZF1, VIPAS39, VIRMA, VIRMA-DT, VMA12, VMA21, VMA22, VMP1, VPS13C, VPS13D, VPS16, VPS25, VPS26B, VPS26C, VPS35L, VPS37C, VPS45, VPS50, VPS51, VPS52, VPS54, VPS9D1, VRK1,
VRK3, VXN, WAPL, WAPL-DT, WARS1, WARS2-AS1, WASF2, WASH6P, WASHC3, WASHC4, WBP1, WBP11, WDFY2, WDPCP, WDR11, WDR11-DT, WDR13, WDR18, WDR24, WDR25, WDR31, WDR35, WDR35-DT, WDR36, WDR37,
WDR43, WDR46, WDR48, WDR53, WDR59, WDR7, WDR83, WDR83OS, WDR87, WEE2-AS1, WFIKKN1, WIPF1, WIPF2, WIZ, WRAP53, WRNIP1, WSB1, WTAP, WWP2, XAB2, XIST, XNDC1N, XPNPEP1, XPO4, XPO6,
XPOT, XRCC1, XRCC3, XTBD1, XXYLT1, YAE1, YAE1-DT, YARS1, YBX1, YIF1A, YIF1B, YIPF2, YIPF5, YIPF6, YJU2, YJU2B, YKT6, YME1L1, YPEL3, YTHDC2, YTHDF3, YWHAE, YWHAG, YWHAZ, Y_RNA,
Z93241.1, Z94721.1, Z97205.2, Z98884.1, ZBED5, ZBED5-AS1, ZBED6, ZBED8L, ZBTB10, ZBTB11, ZBTB17, ZBTB20, ZBTB26, ZBTB34, ZBTB35, ZBTB37, ZBTB40, ZBTB43, ZBTB45, ZBTB48, ZBTB6, ZBTB7A, ZC2HC1C, ZC3H10, ZC3H11A,
ZC3H12A, ZC3H13, ZC3H15, ZC3H6, ZC3H7A, ZC3HC1, ZCCHC2, ZCCHC4, ZCCHC7, ZCCHC9, ZCWPW2, ZDHHC1, ZDHHC14, ZDHHC16, ZDHHC21, ZDHHC4, ZDHHC7, ZER1, ZFHX2, ZFP14, ZFP37, ZFP62, ZFP91, ZFPL1, ZFR,
ZFX, ZFX-AS1, ZFYVE1, ZFYVE19, ZFYVE21, ZFYVE28, ZGLP1, ZGPAT, ZHX1, ZHX1-C8orf76, ZIK1, ZKSCAN1, ZKSCAN5, ZKSCAN8, ZMAT1, ZMAT5, ZMIZ1, ZMIZ1-AS1, ZMIZ2, ZNF10, ZNF101, ZNF112, ZNF12, ZNF133, ZNF141,
ZNF143, ZNF143-AS1, ZNF146, ZNF148, ZNF155, ZNF16, ZNF160, ZNF165, ZNF169, ZNF17, ZNF175, ZNF18, ZNF180, ZNF181, ZNF182, ZNF185, ZNF19, ZNF195, ZNF202, ZNF211, ZNF212, ZNF214, ZNF219, ZNF221, ZNF222,
ZNF223, ZNF224, ZNF225, ZNF225-AS1, ZNF226, ZNF227, ZNF229, ZNF23, ZNF230, ZNF230-DT, ZNF233, ZNF234, ZNF235, ZNF239, ZNF25, ZNF25-DT, ZNF26, ZNF263, ZNF264, ZNF268, ZNF271P, ZNF274, ZNF276, ZNF280A, ZNF284,
ZNF285, ZNF3, ZNF302, ZNF316, ZNF317, ZNF32, ZNF320, ZNF331, ZNF333, ZNF334, ZNF337, ZNF341, ZNF341-AS1, ZNF343, ZNF350, ZNF354A, ZNF354B, ZNF362, ZNF37A, ZNF383, ZNF384, ZNF385D-AS1, ZNF391, ZNF396, ZNF398,
ZNF408, ZNF41, ZNF417, ZNF419, ZNF420, ZNF432, ZNF444, ZNF446, ZNF45, ZNF451, ZNF461, ZNF480, ZNF484, ZNF485, ZNF511, ZNF511-PRAP1, ZNF513, ZNF518A, ZNF524, ZNF525, ZNF527, ZNF528, ZNF528-AS1, ZNF529, ZNF529-AS1,
ZNF530, ZNF546, ZNF551, ZNF552, ZNF554, ZNF557, ZNF558, ZNF561, ZNF561-AS1, ZNF565, ZNF567, ZNF569, ZNF56P, ZNF570, ZNF572, ZNF573, ZNF578, ZNF580, ZNF581, ZNF583, ZNF584, ZNF585A, ZNF585B, ZNF586, ZNF587B,
ZNF589, ZNF593, ZNF594, ZNF594-DT, ZNF596, ZNF598, ZNF599, ZNF605, ZNF606, ZNF606-AS1, ZNF610, ZNF611, ZNF613, ZNF614, ZNF615, ZNF616, ZNF619, ZNF629, ZNF646, ZNF649, ZNF653, ZNF655, ZNF664, ZNF665, ZNF668,
ZNF672, ZNF677, ZNF688, ZNF689, ZNF691, ZNF691-DT, ZNF702P, ZNF721, ZNF736, ZNF740, ZNF746, ZNF747, ZNF747-DT, ZNF749, ZNF75D, ZNF76, ZNF764, ZNF766, ZNF767P, ZNF768, ZNF77, ZNF770, ZNF780A, ZNF780B, ZNF785,
ZNF787, ZNF800, ZNF805, ZNF808, ZNF81, ZNF814, ZNF816, ZNF816-ZNF321P, ZNF818P, ZNF821, ZNF827, ZNF836, ZNF837, ZNF84, ZNF84-DT, ZNF841, ZNF850, ZNF850-DT, ZNF862, ZNF875, ZNF880, ZNF891, ZNHIT2, ZNRD2, ZNRF1,
ZNRF3, ZRANB2, ZRANB2-DT, ZSCAN12, ZSCAN16-AS1, ZSCAN20, ZSCAN22, ZSCAN25, ZSCAN30, ZSCAN31, ZSCAN5A, ZSCAN5A-AS1, ZSCAN9, ZSWIM3, ZSWIM8, ZW10, ZWILCH, ZXDC, ZYX
